lung non-squamous non-small cell carcinoma
Danio rerio, Alliance of Genome Resources disease annotations

A lung non-small cell carcinoma that is characterized by the lack of evidence of squamous differentiation.

Identifier: DOID:0080521
Synonyms: non- squamous NSCLC
Parent terms: is a lung non-small cell carcinoma
Evidence codes: IEA electronic annotation

Associated genes (1):
- daxx (death domain associated protein): marker via orthology, IEA based on DAXX (Hsa)
